Gene set: macular degeneration
Species: Homo sapiens
Database: Harmonizome dataset DISEASES Text-mining Gene-Disease Association Evidence Scores
Description: A retinal degeneration characterized by gradual deterioration of light-sensing cells in the tissues at the back of the eye; symptoms include vision loss. (Human Disease Ontology, DOID_4448)
Set type: disease
Association: gene-disease associations from automated text-mining of biomedical literature
Measurement: association by text-mining

Genes (506):
CFH, HTRA1, VEGFA, BEST1, ABCA4, CFB, ELOVL4, C2, PLEKHA1, HMCN1, TIMP3, CFHR3, EFEMP1, CFHR1, RPE65, CX3CR1, RHO, C3, RP1L1, RDH8, RLBP1, PLAT, CFHR4, PRPH2, RS1,
LIPC, FLT1, CFI, RAP2A, BEST2, APOE, CCL2, ATXN7, COL18A1, VEGFB, SKIC2, SMARCA2, HEPH, FBLN5, AGBL4, POLR2B, CD46, BEST4, NOA1, SEBOX, SERPING1, CFHR5, CFHR2, ABCA1, KDR,
CCR2, TLR3, CRB1, C1QTNF5, FGF2, RING1, PGF, SOD2, NELFE, MMP2, ROM1, CRX, CRP, VLDLR, IL17RC, TRAPPC6B, F13B, IMPG1, COL8A1, CP, CD59, CD55, TNMD, C5AR1, MARS1,
CASP3, MSRB2, TDRP, MMP9, SERPINF1, NR2E3, AIF1, NRP1, HMOX1, DIAPH2, KRT18, OPN4, TJP1, FN1, SCGB1A1, NLRP3, RIMS1, C3AR1, ELANE, AKT1, TTC33, ELN, RNPC3, ICAM1, CLDN19,
FSCN2, CCR3, FTMT, SCARB1, FGF1, OCLN, CNTF, ERP29, MFRP, PAM, GNAT2, HS3ST4, TSPO, RDH5, ACER2, ARHGEF15, NRL, CAT, PRIMPOL, PLA2G12A, PON1, ATP6AP2, STARD3, SLC16A8, CETP,
GPX1, GSG1L, BCO2, B3GLCT, FEN1, PPP3R2, ADAMTS9, MSRA, CTSD, AMD1, MITF, CST3, SLC39A2, CX3CL1, DHX30, LRAT, FADS1, SYT7, CARD17P, PILRA, LOXL1, TXN, MBTPS1, CACNG3, CD68,
TIMP1, KEAP1, FZD4, BEST3, OPTC, CD34, PLG, PLPPR4, HIF1A, VEGFC, FASLG, SRSF5, CFP, TENT2, CNGB3, DICER1, TF, GSTP1, SCAPER, GPX4, CBX6, DUSP11, CCN2, VWF, GLB1,
CXCL12, RPGR, ANG, BMP8B, NGLY1, FKBPL, CLUL1, SIRT1, RHOJ, TNFRSF10A, NFE2L2, GPX5, TIMP2, PDE6H, MTOR, PRL, GPT, RCVRN, APOB, TLR4, THEMIS, COLEC11, FTH1, ABCG1, ARR3,
TNF, HSPA4, AOC3, AHR, OSBP2, BCO1, IMPG2, PLA2G12B, THBS1, PITPNM3, GPR75, CRYAB, LAMB4, ALB, EIF2AK3, TP53INP1, MME, ANXA5, MMP3, GSTA3, GSTA2, GSTA4, CFD, ZCWPW1, FMOD,
GSTA1, GCLC, PSMD1, PPFIA3, ABCA3, MMP14, RNF34, DHDH, FTL, XPOT, MGST1, ANGPT1, RBM39, SARM1, CAPZB, ATP6V1B2, DSCR8, BDH2, ABCC6, KCTD5, PROM1, RALA, ANGPTL7, GDF6, OLFM3,
IGF1, SST, FLT4, ABCG8, SYN3, OTX2, PTGS2, BCL2L13, IMPDH1, PADI2, C5, RDH12, PRCD, C7, GPR183, FILIP1L, SLC22A9, CLIC6, AGTR1, ADIPOR1, IL1B, STAT1, JUN, TMEM45A, SUCNR1,
THY1, COL4A2, GABBR2, RPN2, HMOX2, ATP1B2, NXNL1, IGF2-AS, CLIC1, ATF4, MAS1, ADGRG2, TXN2, GUCY2D, IL6, CDHR1, TYRO3, TGFB1, CD200R1, ANGPT2, CHM, RBP4, RSAD2, UBE2E2, AIFM1,
F8, RORA, RIPK1, MTHFD2, SMOC2, RGR, RRH, CREM, TYR, NRP2, CENPS, CHRNA4, PYDC1, COTL1, SRC, AGER, CR1, PRPF31, DDIT3, RGS11, CLU, PPARG, CLDN3, GRK1, EPHA7,
ITGAM, TMCO1, PDGFC, INVS, NDP, VDAC3, DDIT4, MT1M, TNXB, HBA1, CRYBB2, MT4, TNXA, GCLM, GPX3, SLC30A5, APOBEC3A, CNGA3, DNTT, HSP90AB1, ABCA7, SCARB2, OMD, RBMS2, CCL11,
ANXA2, HEYL, HBA2, PLIN2, CD36, RAB40AL, STAT3, SELE, SON, MYO7A, GUCA1B, ADIPOR2, MAP4K1, BAK1, TOMM20, TFR2, GSTM5, EPHX1, GABPB1, VEGFD, PIGF, ANK1, DNAH8, TLR2, PPFIA1,
QSOX1, MASP2, CLIC4, PSIP1, SLC22A7, GNAI3, SLC16A3, TFEB, LRP5, LPCAT2, MUTYH, CLDN5, SMPD2, BMP4, CALB1, RASSF3, ELOVL5, EFTUD2, CRABP2, IL17A, CASP4, IGHG1, BCL2L1, SLC24A5, BEND3,
BBC3, P2RX7, CLCA4, CLCA2, CLCA1, MATK, PCM1, DPT, LCK, SOX8, DDB1, COL4A5, MERTK, GATA4, C1orf174, OTX1, PRPF3, PRPF8, GPT2, ANO1, EYS, SEMA6A, PYGM, PTPRB, AGTR2,
MYRF, VSIG4, TRPM1, C1S, CEL, BACE2, GABRB2, ADAM9, SQSTM1, RAP1B, PLEC, TGOLN2, IGFALS, SUCLA2, HMGB1, ELF5, ADAMTS7, FRK, CAND2, SNAP91, MANF, MBD2, F10, SLC7A4, DNPH1,
ATIC, RAP1GAP, PHF12, CACNA1F, SKAP2, SRSF2, TOMM40, CD200, KCNN4, RAP1A, CCL24, ASPM, PPP2CA, SLC8A1, PRDM16, HADH, GNB3, CDK11A, VIM, EPAS1, DKK3, CCR4, NHS, USH2A, TFG,
SRSF1, CSF2RA, WIF1, FTO, PDGFB, PDC, SOX10, CD44, MMP11, RXRA, MMP10, C1QBP, RRM2, SNCA, TPT1, GLS, AMH, RPE, PLEK, HAND1, FGF4, RAC3, SLC39A8, RAC1, GRIP1,
UNG, GUCA1A, ELOVL2, TAS2R38, GNAT1, PRELP
